Gene list: Papillary Adenoma
Species: Homo sapiens
Database: Harmonizome dataset DisGeNET Gene-Disease Associations
Link: https://www.disgenet.org/browser/0/1/0/C0205650
Set type: disease
Association: gene-disease associations curated from genetic association studies
Measurement: genetic association by data aggregation from genome-wide association and other genetic association studies

Genes (35):
CACNA1D, ATP2B3, KRAS, SUZ12, SELENOP, AIP, ATP2A3, NF1, PTMA, CYP1B1, IGF1, OGG1, PRL, BCL2L1, MUC2, TXNRD1, SLC19A1, VHL, AMACR, GJA1, GJB1, BCL2, APC, KMT2C, TSHR,
ATP1A1, TRPM7, MTRR, TP53, ABCG2, ALOX5, CTNNB1, KCNJ5, TCN2, FYRD1
